# interstitial vessel

Organism: Mus musculus
Source: Alliance of Genome Resources curated wild-type expression
Aspect: anatomical structure

Genes expressed here (10):
- Dkk1 (dickkopf WNT signaling pathway inhibitor 1): (TS21, RNA in situ)
- Efna1 (ephrin A1): (TS21, RNA in situ)
- Egfl7 (EGF-like domain 7): (TS28, immunohistochemistry) PMID:18556249; (TS28, RNA in situ) PMID:18556249
- Hspg2 (perlecan (heparan sulfate proteoglycan 2)): (TS28, immunohistochemistry) PMID:22222602
- Maf (MAF bZIP transcription factor): (TS21, RNA in situ)
- Met (met proto-oncogene, receptor tyrosine kinase): (TS21, RNA in situ) PMID:8631159
- Myh11 (myosin, heavy polypeptide 11, smooth muscle): (TS28, RNA in situ)
- Myl9 (myosin, light polypeptide 9, regulatory): (TS21, RNA in situ)
- Tmem100 (transmembrane protein 100): (TS23, RNA in situ)
- Tmem255a (transmembrane protein 255A): (TS21, RNA in situ)

Identifier: EMAPA:29130
Parent terms: part of developing vasculature of testis; part of vasculature of testis
